congenital nystagmus 1
Caenorhabditis elegans, Alliance of Genome Resources disease annotations

A congenital nystagmus that has material basis in mutation in the FRMD7 gene (FERM domain-containing-7) on chromosome Xq26.

Identifier: DOID:0111790
Synonyms: congenital motor nystagmus; congenital motor nystagmus 1; FRMD7-related condition; FRMD7-RELATED DISORDERS; FRMD7-related infantile nystagmus; NYS1
Parent terms: is a X-linked recessive disease; is a congenital nystagmus
Evidence codes: IEA electronic annotation

Associated genes (1):
- frm-3 (FYVE, RhoGEF and PH domain-containing protein 6;Moesin/ezrin/radixin homolog 1): implicated via orthology, IEA based on FRMD7 (Hsa), Frmd7 (Mmu)
